PMC3247643__F6
Homo sapiens, Harmonizome dataset PFOCR Pathway Figure Associations 2024

Overlay of significant canonical pathway and the connectivity in the molecular mechanism of cancer, with the eight genes in IPA canonical pathway and with the genes in Network (I) that differentially altered in PCB exposure (Pathway Figure Optical Character Recognition, )

Study: PMC3247643
Link: https://pfocr.wikipathways.org/figures/PMC3247643__F6.html
Set type: pathway
Association: protein-pathway associations extracted from figures in published literature
Measurement: association by literature curation

Genes (25):
CD36, LDLR, ITGB1, CCND2, UNK, PON1, BCL2, PSMA2, E2F5, CP, LAMC2, KRAS, IL23A, TAGLN, TNFRSF12A, CD46, HEXB, RAD23B, TGFB1, SAA1, MGAT3, BCL2L11, ATP1B1, IGFBP5, ITGA5
